Clostridium kluyveri NBRC 12016: curated Gene Ontology annotations
Source: UniProt-GOA
Evidence codes: ISS sequence or structural similarity

glycine-tRNA ligase activity (molecular function, GO:0004820)
- glyQS (Glycine--tRNA ligase): enables, ISS

protein dimerization activity (molecular function, GO:0046983)
- glyQS: enables, ISS
